Organism: Homo sapiens
Source: Alliance of Genome Resources disease annotations
Evidence codes: IAGP association of genotype and phenotype

Associated genes: implicated, IAGP (5):
- PALB2 (partner and localizer of BRCA2)
- BRCA2 (BRCA2 DNA repair associated)
- BRCA1 (BRCA1 DNA repair associated)
- RAD51C (RAD51 paralog C)
- RAD51D (RAD51 paralog D)

Disease: hereditary breast ovarian cancer syndrome
A syndrome characterized by the higher than normal tendency associated with BRCA1 and BRCA2 to develop breast and ovarian cancers in genetically related families.
Identifier: DOID:5683
Synonyms: BRCA1- and BRCA2-associated hereditary breast and ovarian cancer; breast and/or ovarian cancer; breast and ovarian cancer syndrome; BROVCA1; BROVCA2; BROVCA3
Parent terms: is a autosomal dominant disease; is a breast cancer; is a ovarian cancer; is a Hereditary Neoplastic Syndromes
